SATB1 (SATB homeobox 1)
Homo sapiens, ChEA3 tissue library, upper GI

Content: genes co-expressed with the factor in samples of this tissue

Co-expressed genes (300):
TRIM42, CRB3P1, RP11-545J16.1, RP11-32B5.2, BLZF2P, DEFB122, OR6C71P, AF165138.7, OR5P3, C2CD4D, PCDHGB2, CCDC112, NPM1P41, RHOXF2, MUC7, PNLDC1, AC109829.1, NECTIN3, DCX, DSCAM, OR8B6P, GPR22, SMIM18, CHRNB3, CTNND2,
MROH2B, NUCKS1P1, LSAMP, TAC1, SSX3, CILP2, ASCL1, ATL1, ARG2, LCT, EEF1A1P25, HOXD3, RAPGEF6, RPL21P6, ISCA1P1, FBP1, NKAIN1, CDK5R1, PAK3, CADM1, PRSS16, CD200, STMN4, UQCC6, HOXC5,
ANK2, TEKT1, SLC18A3, SCG3, CLEC4D, FAM184A, CCDC184, CYB5D1, ADCYAP1, PHOX2B, BEX1, MYT1, RP11-407P18.1, UCHL1, DNAAF19, GET1, FLT3, VSTM2L, VSTM2A, CTTNBP2, CHRNA7, BTG1, RTN1, SYT6, NRBP2,
CEND1, PPP1R3G, CALM1, SCG5, SARAF, NEUROD4, UNC79, PKIA, INA, GADD45G, SVOP, FAM181A, MAPK8IP2, PCDH8, ZNF704, EFHC2, OLFM1, PTBP2, BUB3, SNAPC5, ELAVL4, RP11-51L5.5, KCNQ5, RAMP1, FIMP1,
FAM187A, POLR3H, SESTD1, ROPN1L, HMGN1P18, TMEM35A, TSPAN7, PNMA1, LKAAEAR1, CLGN, SLC36A4, MAPT, BRSK1, CYFIP2, HMX2, BTBD8, NELL2, FRG2C, L1CAM, MAP7, DNAH11, BEX2, SLC10A4, SEPTIN6, ADRA2A,
FIG4, CFAP90, NUDT10, CAMK2N1, AC016582.2, DENND5B, KIDINS220, ARHGEF7, CLVS2, CPNE6, CALM2, CRMP1, STK32A, MTMR6, FAIM2, SLC5A7, SNAP91, RPL35P5, GRM8, ZMYND12, ELAVL3, BEX4, PAK5, MPHOSPH8, FRAT2,
TUBB2A, SNAP25, CLEC18B, MAPK10, GRK7, TMX4, TM4SF19, DNAH2, GAP43, PLPP7, DIRAS2, HEBP2, CNTNAP4, SULT4A1, ATP1A3, ANKRD20A1, CIRBP, PCDHA13, DLX5, ASF1A, HMGB1P1, TUBB2B, PLXNA2, ASXL3, RP13-395E19.4,
CCDC170, DLX6, CRACD, ASTN1, FRY, RNASEK-C17orf49, RTN3, GABARAP, ZNF536, LRCH3, CLASP2, SERTAD2, CCDC89, DLX1, DYNC1I2, TAGLN3, SOBP, VAMP2, NUDT11, PLAAT2, QDPR, SYT11, SORCS3, OLFM2, HEXD,
SEMA6D, DYDC1, RAB6B, STMN2, MARCKSL1, C8A, APLP1, PCDH17, TMSB10, GNAO1, RAB3C, BLOC1S1, SLC6A15, PTPRG, GNG3, SCN3B, MSH3, TUBB3, NUP93, LINGO2, ATP8A1, ARHGEF33, ZNF233, RP11-451M19.2, SPEF1,
POU2F2, ARFGEF3, SLC12A6, LRFN2, PAAF1, PNMA2, DNAJC19, TMEM178B, PHOX2A, SGIP1, GARNL3, AMD1P3, HFM1, TTC5, ZDHHC8BP, PARD6A, GLRA3, UNC80, HDAC2, CELF4, RP11-386M24.1, ARMCX3, TCF4, GPRIN1, TUBGCP4,
RAB3A, ZNF711, AKTIP, PIK3R1, RABAC1, PURG, TTLL2, HCRT, USP9YP13, BRD7P2, NACAD, RASGRP2, IFI44, DYNLL1, GREB1L, AP000580.1, PPP1R17, ZFTA, SRCIN1, PRDM9, KCNH8, BRSK2, ATAT1, SOX4, SCG2,
CTBS, TUBA1A, ZNF596, CCNI, DPYSL2, SH2D3C, MSANTD3-TMEFF1, VPS29, APBB1, SHISA4, RBMS3, PAPSS1, FGF10, HINT1, PCDH15, CLDN23, RIMS1, PRR15, PRPH, BNC2, TCEAL2, INPP5J, CIMAP1B, AMIGO1, BCO2
